BIOCARTA_IL10_PATHWAY
Rattus norvegicus, MSigDB C2, Enrichment Map gene sets

Note: members projected from human orthologs

Genes (13):
Blvra, Blvrb, Hmox1, Il10, Il10ra, Il10rb, Il1a, Il6, Jak1, Stat1, Stat3, Stat5a, Tnf
